response to alcohol
Aspergillus nidulans FGSC A4, Gene Ontology annotations

Any process that results in a change in state or activity of a cell or an organism (in terms of movement, secretion, enzyme production, gene expression, etc.) as a result of an alcohol stimulus.

Identifier: GO:0097305
Parent terms: is a response to oxygen-containing compound
Child terms with annotated genes: cellular response to alcohol (38); response to farnesol (38)
Aspect: biological process
Evidence codes: IEA electronic annotation

Genes annotated directly (1):
- flbD (protein flbD): involved in, IEA

Further genes annotated to more specific terms (38):
gdhA fkbB luA ANIA_07208 nap1 enoA trpB ANIA_04616 ANIA_07590 cym1 ANIA_05999 tpiA ANIA_00747 cpcB pkfC ANIA_02846 ANIA_04300 ANIA_08021 ANIA_00240 ANIA_10594 ubaA ANIA_02150 ANIA_00179 ANIA_08273 aspA
AN4259 hsp70 ANIA_01396 ANIA_07594 aclA ANIA_00687 ANIA_00797 ANIA_10518 ANIA_05564 ANIA_05324 alcA hsp30 ded1
